ZNF208 (zinc finger protein 208)
Homo sapiens, ChEA3 tissue library, retina

Content: genes co-expressed with the factor in samples of this tissue

Co-expressed genes (300):
PAICSP2, GPLD1, RP11-313J2.1, MTND3P8, NELL1, RP11-18B16.1, OR2G6, CRYBB2P1, OR10N1P, ADGRD1, KCNJ5, RP11-963H1.1, ZNF99, OR2T10, CTCFL, RP11-145O15.2, ZNF728, ZPLD1, OR6T1, RP11-47I22.4, ARHGAP25, LRRC37A9P, TMCO5B, OR10S1, ZNF829,
RP13-177J6.3, ZNF101, ADRB3, COL28A1, TBC1D32, ARHGAP15, TRPM8, CSMD1, RP11-109P14.8, TMEM225, ZNF774, TPRXL, BORCS8, ZNF430, AP002962.1, KPNA5, ABCA9, SPP2, ADCY2, ACTR3P3, OR2T2, MTND5P3, DNAH6, ADGRF2P, SDCCAG8,
RP11-167N24.3, OLR1, MTCYBP16, ZNF726, RPS4XP5, ZDHHC15, TMEM45A, EPPIN, ZNF780A, MOBP, FMO5, ZNF480, ACBD7, CYP4F11, MTND6P14, SERTAD4BP, MTCO2P31, MTND4P22, PGAM4P2, HERC2P4, PLA2G2D, AC079248.1, KIR2DL3, OR4C45, MTND1P15,
GLRA3, ANXA13, SPATA2P1, TAT, ASRGL1, SULT1C5P, CA5A, TBC1D8B, SPN, ZNF850, HTN3, SKINT1L, ASTN2, MMS22L, TRGV8, KIR3DX1, SPINK9, SPTA1, LINC00680, ZNF506, SFXN5, ZNF66, ATP9B, TNIP3, OR51G1,
RP11-749H20.3, PACRGL, SRARP, ZNF200, BLOC1S6, ABCA6, DIPK2B, DPPA4, XKR9, NME7, ZNF347, MTND5P35, PDCD6IPP2, KIAA2012, MIPOL1, FAM241A, PRDM7, SSX3, RP11-271K11.5, ZNF562, AC008072.1, ASB3, RPL7L1P10, ZNF788P, HTN1,
LIN28A, FRK, GIMAP5, XCR1, SULT2A1, RP11-814E24.1, RP11-299H22.3, TTC6, PCDHA4, RAD23BP2, MTCYBP7, TPM3P9, GPRASP3P1, ATP1A4, LHFPL5, AL356289.1, LPAL2, WHAMMP2, CYP4F8, SLC27A5, MZB1, GOLGA6L7, HLA-DQB2, RP11-386I23.1, TRPM6,
WDPCP, EFCAB12, RCSD1, CD84, CFAP251, GPX6, MTCO1P51, RDH16, RP11-678L1.1, WDR93, BMS1P17, TCAF2, ABO, OPRM1, TAF8, CTC-250P20.1, MTND4P8, ZNF493, LMNTD1, EFCAB3, CNR2, LRRC74B, OR4N2, RBMY2FP, MTND5P16,
PGBD4, RP5-945F2.1, PDE1B, MTCO3P39, ATAD3C, USP17L16P, NOS1, ATP10B, TTC34, CD40LG, AL138479.3, SHE, SLC2A5, SEL1L2, MTCO1P11, SULT1B1, NEDD4, LCLAT1, PATE2, RP11-402K9.1, NANOG, HMGB1P17, RP11-536C10.3, RP11-342M3.2, C9orf152,
RP3-393P12.1, VWA7, SPATA6L, USHBP1, RP11-438F14.10, LALBA, THAP12P9, PGLYRP4, KLHL6, CSN2, RP11-9J18.1, ADGRF1, MTCO3P4, RP11-1003J3.1, TAC4, SPATA31D4, OR2Z1, CFAP221, KIAA1328, CTC-281F24.3, BMS1P8, HTRA4, ADAMTS4, SSX2, ERVFRD-3,
CYP2B7P, MAB21L3, DEFB116, AC004980.9, POTEC, GFI1B, ATP5PDP1, WHAMMP3, MTND5P27, ACSM5P1, TCEANC2, LRRC77P, ARHGAP28, BCORP1, RP11-286H14.1, WFDC12, APELA, CYP46A1, AKNAD1, STK31, MTND5P9, TEX9, ZNF490, MUC17, ZNF44,
MTATP6P17, RP5-1063M23.3, PATE4, MDH1B, TLR7, ZNF19, IQCF3, RP11-128B16.5, MTND1P20, RP11-846F4.6, FUT1, ORC4, RP11-526A4.1, KCNV1, FAM181B, PRSS1, SLC19A4P, SMIM35, ZBTB8B, HYKK, HLA-DQA1, HLA-DQB1, FAM197Y7, SIGLECL1, BTNL9,
SLFN12L, MTND2P4, CD1E, SLC35E3, RP11-307A17.2, THUMPD1, ADCY10, GLB1L3, MORC4, TNFRSF9, KRTAP26-1, FCRL5, SPAG11B, MAB21L4, SLC18A1, OR7E99P, OR2T34, CHIAP2, RP11-455G16.1, GLIPR1L2, NPAP1P6, FFAR4, OR7E94P, MTCO3P13, RP11-287F9.1
